microRNA set: GO0008312 7s rna binding
Species: Mus musculus
Database: miEAA, miRWalk GO mature

microRNAs (1):
mmu-miR-15a-5p
